Organism: Mus musculus
Source: miEAA, miRWalk Pathways mature

microRNAs (16):
- mmu-let-7b-5p
- mmu-miR-124-3p
- mmu-miR-136-5p
- mmu-miR-149-5p
- mmu-miR-181a-5p
- mmu-miR-19b-3p
- mmu-miR-223-3p
- mmu-miR-24-3p
- mmu-miR-297a-5p
- mmu-miR-324-3p
- mmu-miR-340-5p
- mmu-miR-425-5p
- mmu-miR-541-5p
- mmu-miR-758-3p
- mmu-miR-7b-5p
- mmu-miR-9-5p

microRNA set: mmu04130 SNARE interactions in vesicular transport
